Gene set: 18006806-TableS2
Species: Homo sapiens
Database: Harmonizome dataset GeneSigDB Published Gene Signatures
Study: PMID:18006806
Link: http://genesigdb.org/genesigdb/signaturedetail.jsp?signatureId=18006806-TableS2
Set type: PubMedID
Association: gene-PubMedID associations by PubMedID of publication reporting gene signature
Measurement: association by data aggregation

Genes (83):
COLEC12, CSMD3, MPPED2, SP8, WDR18, HHIP, MMEL1, DNAJB4, OSMR, WNT16, CHI3L1, MYOM2, ADAMTS3, ITGB2, MEOX2, CLIC5, ITGAL, TAC1, CACNB2, DOK5, HPSE2, MYL4, CTSC, CAMK1G, EDNRA,
TGFB1, MYO6, EGFLAM, CYP2E1, WNT2, NCKAP1L, WWTR1, BMPER, CCDC181, BDNF, MKX, NR4A3, TNFRSF19, CPA6, MYRIP, MYH7, PCDHB5, ACKR1, SNCA, HFE, FEV, CXCL12, DPP4, PMP22, PENK,
ARMCX1, CD40, SRPX, DKK2, ARHGAP20, FGF13, KLF8, SOCS2, LMOD1, PRKG1, CYRIA, KRT17, MYH11, SLFN11, EPHB6, FST, TNC, PAGE4, CYB5R2, ACTC1, LAMP5, LYNX1, CPAMD8, CTSG, ALDH1A2,
RLN1, SLC40A1, SATB2, GNAL, PTGER3, ITGB8, TRPS1, SLC1A1
